RNF217
Homo sapiens, miEAA, miRTarBase mature

microRNAs (38):
hsa-miR-103a-3p, hsa-miR-138-2-3p, hsa-miR-16-5p, hsa-miR-198, hsa-miR-205-5p, hsa-miR-30a-3p, hsa-miR-30d-3p, hsa-miR-30e-3p, hsa-miR-3125, hsa-miR-3148, hsa-miR-3190-3p, hsa-miR-338-3p, hsa-miR-3916, hsa-miR-4276, hsa-miR-4279, hsa-miR-4280, hsa-miR-4421, hsa-miR-4482-3p, hsa-miR-4491, hsa-miR-4530, hsa-miR-4657, hsa-miR-5190, hsa-miR-5699-3p, hsa-miR-576-3p, hsa-miR-590-3p,
hsa-miR-593-3p, hsa-miR-6124, hsa-miR-6507-5p, hsa-miR-6748-3p, hsa-miR-6818-3p, hsa-miR-6833-5p, hsa-miR-6845-3p, hsa-miR-6859-5p, hsa-miR-6881-3p, hsa-miR-6895-3p, hsa-miR-7159-3p, hsa-miR-877-3p, hsa-miR-942-5p
